Kinase: CSNK1G1 (casein kinase 1 gamma 1)
Species: Homo sapiens
Database: KEA3, STRING.bind library
Content: physical partners from STRING

Interacting proteins (22):
A1BG-AS1, ANKLE2, AXIN1, AXIN2, CRY1, CRY2, GRK2, GRK3, GSK3A, GSK3B, LTV1, PCM1, PPP4R1, PRKACA, PRKACB, PRKACG, RIOK2, RPS25, RPS8, TSR1, VRK2, VRK3
